# gga-miR-205c-5p

Organism: Gallus gallus
Source: miRDB v6.0
Method: targets predicted by MirTarget, scored from 50 to 100; a score above 80 is most likely real

Predicted targets, score 80 to 90 (37):
- MAPK4 (mitogen-activated protein kinase 4)
- PSD3 (pleckstrin and Sec7 domain containing 3)
- UBA2 (ubiquitin like modifier activating enzyme 2)
- GRK7 (G protein-coupled receptor kinase 7)
- TM2D1 (TM2 domain containing 1)
- RBM47 (RNA binding motif protein 47)
- CHRDL1 (chordin like 1)
- NDFIP2 (Nedd4 family interacting protein 2)
- SELENOO (selenoprotein O)
- MOCOS (molybdenum cofactor sulfurase)
- CPEB2 (cytoplasmic polyadenylation element binding protein 2)
- GPR6 (G protein-coupled receptor 6)
- RELCH (RAB11 binding and LisH domain, coiled-coil and HEAT repeat containing)
- LIN52 (lin-52 DREAM MuvB core complex component)
- C1QTNF3 (C1q and TNF related 3)
- PRNP (prion protein)
- PHACTR2 (phosphatase and actin regulator 2)
- LHX9 (LIM homeobox 9)
- SVEP1 (sushi, von Willebrand factor type A, EGF and pentraxin domain containing 1)
- KIAA1958 (KIAA1958)
- AUTS2 (activator of transcription and developmental regulator AUTS2)
- E2F5 (E2F transcription factor 5)
- RAB23 (RAB23, member RAS oncogene family)
- NUDCD2 (NudC domain containing 2)
- NBEAL1 (neurobeachin like 1)
- NEK6 (NIMA related kinase 6)
- H4C35 (H4 clustered histone 35)
- BTBD9 (BTB domain containing 9)
- CNOT2 (CCR4-NOT transcription complex subunit 2)
- PALMD (palmdelphin)
- NECAB1 (N-terminal EF-hand calcium binding protein 1)
- BAALC (brain and acute leukemia, cytoplasmic)
- RBBP8 (RB binding protein 8, endonuclease)
- CERT1 (ceramide transporter 1)
- HDAC9 (histone deacetylase 9)
- FASN (fatty acid synthase)
- CADM1 (cell adhesion molecule 1)

Predicted targets, score 90 to 100 (20):
- ADAM12 (ADAM metallopeptidase domain 12)
- ADAMTSL3 (ADAMTS like 3)
- AGGF1 (angiogenic factor with G-patch and FHA domains 1)
- CDCA2 (cell division cycle associated 2)
- CSNK1A1 (casein kinase 1 alpha 1)
- DUSP6 (dual specificity phosphatase 6)
- EPDR1 (ependymin related 1)
- INO80D (INO80 complex subunit D)
- KIF15 (kinesin family member 15)
- LRRC49 (leucine rich repeat containing 49)
- QSOX2 (quiescin sulfhydryl oxidase 2)
- SCN8A (sodium voltage-gated channel alpha subunit 8)
- SELENOF (selenoprotein F)
- SLC25A32 (solute carrier family 25 member 32)
- SLIT3 (slit guidance ligand 3)
- SYK (spleen associated tyrosine kinase)
- TAB2 (TGF-beta activated kinase 1/MAP3K7 binding protein 2)
- TCERG1L (transcription elongation regulator 1 like)
- VSTM2A (V-set and transmembrane domain containing 2A)
- WDR89 (WD repeat domain 89)

Transcript models since retired from RefSeq, score 80 or more (27):
XM_015277145, XM_015300258, XM_004936109, XM_015293519, XM_015291913, XM_015277249, XM_421964, XM_015275348, XM_004944264, XM_015298224, XM_015293586, XM_015287498, XM_015300259, XM_015280698, XM_015293582, XM_004945983, XM_003641244, XM_015285552, XM_004942673, XM_015293518, XM_004943828, XM_015277974, XM_015275351, XM_015291907, XM_004936108,
XM_015280086, XM_015277146
